Organism: Homo sapiens
Source: Enrichr library GTEx Tissues V8 2023
Set type: genes expressed above or below average in a tissue or tissue sample
Resource: https://gtexportal.org/home/

Up-regulated or higher (100):
- ACER2 (alkaline ceramidase 2)
- ACKR2 (atypical chemokine receptor 2)
- ADAMTS5 (ADAM metallopeptidase with thrombospondin type 1 motif 5)
- ADCY4 (adenylate cyclase 4)
- ADGRL4 (adhesion G protein-coupled receptor L4)
- ADH1B (alcohol dehydrogenase 1B (class I), beta polypeptide)
- ADRA2A (adrenoceptor alpha 2A)
- AFAP1L1 (actin filament associated protein 1 like 1)
- AGTR1 (angiotensin II receptor type 1)
- AIFM2 (AIF family member 2, ferroptosis suppressor)
- AKR1C2 (aldo-keto reductase family 1 member C2)
- ANGPTL2 (angiopoietin like 2)
- ANGPTL4 (angiopoietin like 4)
- APOL3 (apolipoprotein L3)
- APOLD1 (apolipoprotein L domain containing 1)
- AQP7 (aquaporin 7)
- ARHGAP20 (Rho GTPase activating protein 20)
- ARHGEF15 (Rho guanine nucleotide exchange factor 15)
- ATP8B4 (ATPase phospholipid transporting 8B4 (putative))
- AVPR2 (arginine vasopressin receptor 2)
- BMP6 (bone morphogenetic protein 6)
- CD248 (CD248 molecule)
- CD300LG (CD300 molecule like family member g)
- CD34 (CD34 molecule)
- CD36 (CD36 molecule (CD36 blood group))
- CDH5 (cadherin 5)
- CFD (complement factor D)
- CHRDL1 (chordin like 1)
- CIDEC (cell death inducing DFFA like effector c)
- CLDN5 (claudin 5)
- CLEC14A (C-type lectin domain containing 14A)
- CLEC3B (C-type lectin domain family 3 member B)
- CPM (carboxypeptidase M)
- CYGB (cytoglobin)
- DOCK11 (dedicator of cytokinesis 11)
- EBF1 (EBF transcription factor 1)
- EBF3 (EBF transcription factor 3)
- EDN1 (endothelin 1)
- EGFL6 (EGF like domain multiple 6)
- FABP4 (fatty acid binding protein 4)
- FAM124B (family with sequence similarity 124 member B)
- FGD5 (FYVE, RhoGEF and PH domain containing 5)
- FZD4 (frizzled class receptor 4)
- GALNT15 (polypeptide N-acetylgalactosaminyltransferase 15)
- GFRAL (GDNF family receptor alpha like)
- GGT5 (gamma-glutamyltransferase 5)
- GHR (growth hormone receptor)
- GPC3 (glypican 3)
- GPD1 (glycerol-3-phosphate dehydrogenase 1)
- GPIHBP1 (glycosylphosphatidylinositol anchored high density lipoprotein binding protein 1)
- GPR146 (G protein-coupled receptor 146)
- GYG2 (glycogenin 2)
- INHBB (inhibin subunit beta B)
- ITGB1BP1 (integrin subunit beta 1 binding protein 1)
- ITIH5 (inter-alpha-trypsin inhibitor heavy chain 5)
- KCTD12 (potassium channel tetramerization domain containing 12)
- KRTAP13-4 (keratin associated protein 13-4)
- LEP (leptin)
- LHX6 (LIM homeobox 6)
- LIPE (lipase E, hormone sensitive type)
- LRRC8C (leucine rich repeat containing 8 VRAC subunit C)
- LVRN (laeverin)
- MAN1A1 (mannosidase alpha class 1A member 1)
- MEOX1 (mesenchyme homeobox 1)
- MGLL (monoglyceride lipase)
- MMRN2 (multimerin 2)
- NEDD9 (neural precursor cell expressed, developmentally down-regulated 9)
- NMT2 (N-myristoyltransferase 2)
- PECAM1 (platelet and endothelial cell adhesion molecule 1)
- PLIN1 (perilipin 1)
- PLIN4 (perilipin 4)
- PNPLA2 (patatin like domain 2, triacylglycerol lipase)
- PPARG (peroxisome proliferator activated receptor gamma)
- PRKAR2B (protein kinase cAMP-dependent type II regulatory subunit beta)
- PTPRM (protein tyrosine phosphatase receptor type M)
- RAMP2 (receptor activity modifying protein 2)
- RDH5 (retinol dehydrogenase 5)
- RNF125 (ring finger protein 125)
- S1PR1 (sphingosine-1-phosphate receptor 1)
- SASH1 (SAM and SH3 domain containing 1)
- SEMA3G (semaphorin 3G)
- SESTD1 (SEC14 and spectrin domain containing 1)
- SIK2 (salt inducible kinase 2)
- SIM1 (SIM bHLH transcription factor 1)
- SLC19A3 (solute carrier family 19 member 3)
- SLIT3 (slit guidance ligand 3)
- SMIM3 (small integral membrane protein 3)
- SRPX2 (sushi repeat containing protein X-linked 2)
- STAT5A (signal transducer and activator of transcription 5A)
- SYNE3 (spectrin repeat containing nuclear envelope family member 3)
- TGFBR3 (transforming growth factor beta receptor 3)
- TIMP3 (TIMP metallopeptidase inhibitor 3)
- TIMP4 (TIMP metallopeptidase inhibitor 4)
- TMEM132C (transmembrane protein 132C)
- TNMD (tenomodulin)
- UVRAG (UV radiation resistance associated)
- VKORC1L1 (vitamin K epoxide reductase complex subunit 1L1)
- VWF (von Willebrand factor)
- WNT11 (Wnt family member 11)
- ZNF366 (zinc finger protein 366)

Set: Adipose - Subcutaneous Female 50-59
